Transcription factor: HOXC12 (homeobox C12)
Species: Homo sapiens
Database: ChEA3 tissue library, brain
Content: genes co-expressed with the factor in samples of this tissue

Co-expressed genes (300):
TRIM29, S100A14, KRT16, KRT14, PKP1, PAGE2, RP11-434C1.4, S100A2, CALML5, CALML3, VN1R4, C1orf116, EHF, PRR15L, HORMAD1, MUC16, KNOP1P5, SAPCD2P3, KRT19, TM4SF1, KRT23, LAD1, OR4A44P, FXYD6P1, ST14,
NLRP7, TACSTD2, RP1-192P9.1, S100P, RP11-30M20.1, GS1-594A7.5, DNM1P33, PRB2, KRT5, COL11A2, GAGE13, SLC26A9, ELF5, TFCP2L1, NOBOX, MUC5B, AZGP1, PTX4, KRT17, RP11-759L5.2, CFB, NR5A1, CTAG2, KRTAP17-1, RP11-411B10.5,
SLPI, CT45A10, KRT8P8, MTND5P10, FABP3P2, RP11-434H6.2, RP11-69L16.6, RP13-75G22.1, EVPL, CTD-2105E13.6, KRT6B, HLA-DRB8, PRSS41, SIX2, RP11-543E8.2, IGFL1, KRT36, AARD, RP11-622O11.5, MAGEA9, KLK12, HOXC11, RP11-560G2.2, S1PR4, KLK5,
PKP3, PRAME, NBPF4, RP11-451F20.1, KRTAP4-16, RP5-934G17.6, ELF3, MYH1, IRF6, NBEAL2, VENTXP5, RPSAP28, MSLN, SERPINB5, STRA8, JUP, CTD-3030D20.1, ACTG1P12, CLDN7, VTCN1, MGAM2, RBBP8NL, E2F6P4, DPAGT1, KLF5,
EPCAM, CLDN3, ZNF444P1, AZGP1P1, NUCLEOLINP2, DUX4L9, KLHDC7B, RP4-724P12.1, ESRP1, MGP, THAP12P6, YWHABP1, KRT32, BGN, TTC24, HMGA1P5, KDF1, RP11-484D2.3, CT45A1, ANO9, KRT81, RP13-347D8.1, CCR12P, SACK1H, ZNF496,
KLRG2, RAB25, OVOL1, MYH2, RP11-235E17.5, ZBTB32, MUC1, CTD-2085J24.5, RNF148, RAB44, LLNLR-271C9.1, SLC6A19, CHTF8P1, CD5, BDNF, TNNI2, CBLC, IGSF23, RNF126P1, DSG3, ATP5F1BP1, DSC3, EEF1A1P27, CD8B, CTAGE4,
RP3-431A14.4, RP11-761N21.2, SCDP1, GS1-124K5.10, SLC17A9, PRSS38, CYP51A1P3, MYH4, RP11-113D6.3, THAP12P4, DSC2, FAM3D, MFGE8, CLDN8, PERP, RP1-101G11.2, NECTIN4-AS1, ATP6V0A4, EPS8L2, CITED4, RPSAP25, SECTM1, FAM90A26, PERM1, ADAM15,
PLEKHN1, MROH3P, TNNC2, PGAM1P2, OPLAH, RP11-636N17.1, CLDN4, S100A11, AC093162.5, FOXC1, C6orf15, HOXD13, MFSD6L, RPSAP31, HSPA1L, DNAAF5, MMP7, SFRP5, SPINT1, TDO2, NECAP1P1, HOXC10, ARHGEF5, EPHB3, BARX1,
CRACR2B, CPNE7, RPS15AP25, GS1-590J6.2, ART3, SPINK6, GAPDHP63, RP11-402P6.9, GABRP, PDZK1IP1, ZMYND8, NTN5, RP11-468E2.6, TECRP2, MTCL1P1, GAL3ST2, AC234582.2, MAGEB1, COL9A3, RP11-467N20.7, PRSS50, CTAGE8, KRT40, KLK14, TAGLN2,
CLMN, EPHX3, AP1M2, TMEM139, AC108039.1, MTCO1P35, SLC25A24P1, AL589743.1, CT45A3, BSPRY, ZAP70, HAPLN3, KRT15, HOXC13, PABPC1, MYBPC3, SYT8, HPRT1P2, F11R, TYRO3P, B3GAT3P1, RP11-109P14.8, ACTL8, AJ239321.3, ZNF468,
ATP5F1AP7, DSG2, PKLR, AC083862.6, ASB10, TUBB8P6, PKMP2, KCNK5, FAM90A12, TRIM54, PGGHG, LLGL2, MSTO1, RP11-267N12.2, SPHK1, HIPK1, LL0XNC01-116E7.5, TJP3, VGLL1, ETV3, XAGE3, LSR, STXBP2, EVPLL, WDR25,
ZNF469, RP11-402P6.15, ATP1A4, GAPDHP65, GAPDHP51, KRT87P, ACP5, FDCSP, KRT16P3, HDGF, AC003958.1, KRT41P, KCNN4, ATP4A, PLAT, AIRIM, S100A4, RP11-60C6.8, HSP90AA6P, RP11-109P14.2, TMEM238, QRICH2, RP11-297B17.2, PRSS22, CICP16
